Organism: Bos taurus
Source: Gene Ontology annotations
Aspect: biological process
Evidence codes: IBA biological aspect of ancestor; IEA electronic annotation

Genes annotated directly (4):
- TLR6 (toll like receptor 6): involved in, IEA
- TLR9 (toll like receptor 9): involved in, IEA
- MYD88 (MYD88 innate immune signal transduction adaptor): involved in, IEA
- TLR4 (toll like receptor 4): involved in, IBA

GO term: MyD88-dependent toll-like receptor signaling pathway
A toll-like receptor signaling pathway in which the MyD88 adaptor molecule mediates transduction of the signal. Toll-like receptors directly bind pattern motifs from a variety of microbial sources to initiate an innate immune response.
Identifier: GO:0002755
Synonyms: MyD88-dependent TLR signaling pathway; MyD88-dependent toll-like receptor signalling pathway
Parent terms: is a toll-like receptor signaling pathway
